# Lrrc4b

Organism: Mus musculus
Source: miEAA, miRTarBase mature

microRNAs (2):
mmu-miR-3082-5p mmu-miR-466g
